# dehydroascorbic acid transmembrane transporter activity

Organism: Sus scrofa
Source: Gene Ontology annotations
Aspect: molecular function
Evidence codes: IEA electronic annotation; ISS sequence or structural similarity

Enables the transfer of dehydroascorbate, 5-(1,2-dihydroxyethyl)furan-2,3,4(5H)-trione, from one side of a membrane to the other.

Genes annotated directly (1):
- SLC2A2 (solute carrier family 2 member 2): enables, IEA; ISS

Genes annotated directly: enables, IEA (5):
SLC2A10 SLC2A1 SLC23A1 SLC2A8 SLC2A3

Identifier: GO:0033300
Synonyms: dehydroascorbate transporter activity
Parent terms: is a vitamin transmembrane transporter activity
